# Mouse 127 L2/3 IT APr

Organism: Mus musculus
Source: Enrichr library Allen Brain Atlas 10x scRNA 2021
Set type: marker genes of a cell type
Resource: https://portal.brain-map.org/

Up-regulated or higher (13):
- Fbn2 (fibrillin 2)
- Rfx3 (regulatory factor X, 3 (influences HLA class II expression))
- Homer2 (homer scaffolding protein 2)
- Cdc14b (CDC14 cell division cycle 14B)
- 1810034E14Rik (RIKEN cDNA 1810034E14 gene)
- Myh7 (myosin, heavy polypeptide 7, cardiac muscle, beta)
- Rps6ka2 (ribosomal protein S6 kinase A2)
- Ing1 (inhibitor of growth family, member 1)
- Syn3 (synapsin III)
- Pknox1 (Pbx/knotted 1 homeobox)
- Sntb2 (syntrophin, basic 2)
- Lnpk (lunapark, ER junction formation factor)
- Cdh7 (cadherin 7, type 2)

Down-regulated or lower (27):
Arnt2, Atraid, Bend6, Elavl4, Entrep2, Epha6, Faim2, Flrt2, Gnl3l, Grid2, Mef2a, Mt3, Ncam2, Nrsn1, Pdxp, Rapgef4, Rbis, Reps2, Rora, Serpini1, Smim48, Stox2, Tjp1, Tspyl4, Usp22,
Zcchc18, Zfp385b
